# T Cell Receptor Signaling Pathway

Organism: Rattus norvegicus
Source: SMPDB, Enrichment Map gene sets
Note: members projected from human orthologs

Genes (40):
Cd247 Cd3d Cd3e Cd3g Elk1 Fos Fyn Grb2 Hras Jun Lat Lck Map2k1 Map2k4 Map3k1 Mapk3 Mapk8 Nfatc2 Nfatc3 Nfatc4 Nfkb1 Nfkbia Pik3cg Pik3r1 Plcg1
Ppp3ca Ppp3cb Ppp3cc Prkca Prkcb Ptpn7 Rac1 Raf1 Rasgrp1 Rela Shc1 Sos1 Ubc Vav1 Zap70

Identifier: SMP0066977
